Organism: Homo sapiens
Source: miEAA, miRPathDB Reactome mature

microRNAs (1):
hsa-miR-6758-3p

microRNA set: LGI-ADAM interactions
